Disease: long QT syndrome 11
Species: Mus musculus
Database: Alliance of Genome Resources disease annotations
Description: A long QT syndrome that has material basis in dominant inheritance of mutation in the AKAP9 gene on chromosome 7q21.2.
Identifier: DOID:0110652
Synonyms: AKAP9-RELATED CONDITION; LQT11
Parent terms: is a autosomal dominant disease; is a long QT syndrome
Evidence codes: IEA electronic annotation

Associated genes (1):
- Akap9 (A kinase anchor protein 9): implicated via orthology, IEA based on AKAP9 (Hsa)
